Structure: bend of loop of Henle inner medullary portion
Species: Mus musculus
Database: Alliance of Genome Resources curated wild-type expression
Identifier: EMAPA:28358
Parent terms: part of loop of Henle, inner medullary portion
Aspect: anatomical structure

Genes expressed here (10):
- Anapc11 (anaphase promoting complex subunit 11): (TS27, RNA in situ)
- Bsnd (barttin CLCNK type accessory beta subunit): (TS28, RNA in situ)
- Foxj2 (forkhead box J2): (TS27, RNA in situ)
- Klf3 (Kruppel-like transcription factor 3 (basic)): (TS27, RNA in situ)
- Klf9 (Kruppel-like transcription factor 9): (TS27, RNA in situ)
- Plau (plasminogen activator, urokinase): (TS28, RNA in situ)
- Rela (Rela proto-oncogene, NFKB subunit): (TS27, RNA in situ)
- Rorc (RAR-related orphan receptor gamma): (TS27, RNA in situ)
- Zbtb43 (zinc finger and BTB domain containing 43): (TS27, RNA in situ)
- Zfp91 (zinc finger protein 91): (TS27, RNA in situ)
